# KIF13A

Organism: Homo sapiens
Source: miEAA, NPInter mature

microRNAs (95):
- hsa-miR-1179
- hsa-miR-1284
- hsa-miR-656-3p
- hsa-miR-29a-3p
- hsa-miR-549a-3p
- hsa-miR-4310
- hsa-miR-302c-3p
- hsa-miR-4295
- hsa-miR-520a-3p
- hsa-miR-429
- hsa-miR-20a-3p
- hsa-miR-520b-3p
- hsa-miR-527
- hsa-miR-889-3p
- hsa-miR-454-3p
- hsa-miR-519d-3p
- hsa-miR-200c-3p
- hsa-miR-569
- hsa-miR-367-3p
- hsa-miR-888-3p
- hsa-miR-93-3p
- hsa-miR-3133
- hsa-miR-187-3p
- hsa-miR-106b-3p
- hsa-miR-372-3p
- hsa-miR-574-3p
- hsa-miR-148a-3p
- hsa-miR-374a-3p
- hsa-miR-148b-3p
- hsa-miR-520d-3p
- hsa-miR-10b-3p
- hsa-miR-493-3p
- hsa-miR-373-3p
- hsa-miR-300
- hsa-miR-548x-3p
- hsa-miR-219a-2-3p
- hsa-miR-519a-3p
- hsa-miR-374b-3p
- hsa-miR-33a-3p
- hsa-miR-130a-3p
- hsa-miR-548p
- hsa-miR-526b-3p
- hsa-miR-625-3p
- hsa-miR-186-3p
- hsa-miR-520e-3p
- hsa-miR-302e
- hsa-miR-152-3p
- hsa-miR-302a-3p
- hsa-miR-1256
- hsa-miR-211-5p
- hsa-miR-548d-3p
- hsa-miR-19b-1-5p
- hsa-miR-519c-3p
- hsa-miR-568
- hsa-miR-33b-3p
- hsa-miR-302d-3p
- hsa-miR-335-3p
- hsa-miR-302b-3p
- hsa-miR-586
- hsa-miR-106a-3p
- hsa-miR-4312
- hsa-miR-142-3p
- hsa-miR-205-3p
- hsa-miR-23a-3p
- hsa-miR-126-3p
- hsa-miR-17-3p
- hsa-miR-1267
- hsa-miR-301b-3p
- hsa-miR-20b-3p
- hsa-miR-1283
- hsa-miR-466
- hsa-miR-200b-3p
- hsa-miR-3152-3p
- hsa-miR-597-5p
- hsa-miR-519b-3p
- hsa-miR-19a-3p
- hsa-miR-668-3p
- hsa-miR-520c-3p
- hsa-miR-301a-3p
- hsa-miR-3163
- hsa-miR-648
- hsa-miR-4282
- hsa-miR-369-3p
- hsa-miR-1264
- hsa-miR-508-3p
- hsa-miR-3666
- hsa-miR-1912-3p
- hsa-miR-381-3p
- hsa-miR-518a-3p
- hsa-miR-130b-3p
- hsa-miR-23b-3p
- hsa-miR-944
- hsa-miR-340-3p
- hsa-miR-570-3p
- hsa-miR-622
